# STAT6 (part 2 of 2)

Organism: Homo sapiens
Source: Harmonizome dataset MotifMap Predicted Transcription Factor Targets
Set type: transcription factor
Association: target gene-transcription factor associations predicted using known transcription factor binding site motifs
Measurement: association by computational motif search

signal transducer and activator of transcription 6, interleukin-4 induced. The protein encoded by this gene is a member of the STAT family of transcription factors. In response to cytokines and growth factors, STAT family members are phosphorylated by the receptor associated kinases, and then form homo- or heterodimers that translocate to the cell nucleus where they act as transcription activators. This protein plays a central role in exerting IL4 mediated biological responses. It is found to induce the expression of BCL2L1/BCL-X(L), which is responsible for the anti-apoptotic activity of IL4. Knockout studies in mice suggested the roles of this gene in differentiation of T helper 2 (Th2) cells, expression of cell surface markers, and class switch of immunoglobulins. Alternative splicing results in multiple transcript variants.[provided by RefSeq, May 2010] (NCBI Entrez Gene Database, 6778)

Genes, continued:
LYPD8, AKNA, DPP8, PRSS46P, TMEM59L, DONSON, KMT2E, ID3, RTL3, HTT, KSR1, DIO3OS, TRAPPC2L, LY6G5B, USP15, SPATA8, KRTAP13-3, TRIM41, HAS3, SIRT7, ACO1, MIR23B, CFAP20DC, MSN, NDUFV1,
MIR4764, LRRC3-DT, KIAA1614, ZMIZ1, HPCAL1, LINC00297, PEX5L, LRRC61, IPO9, SCN8A, OR4A16, RHOBTB1, HCFC1, SARM1, CKMT2, CHCHD6, NAV1, FAM135B, MARCHF6, SNHG28, AGTR1, GUCY2GP, SELENOM, GTF2IRD1, SYNGAP1,
FAM234A, SLC16A3, THEM6, TWIST1, CDH6, ACYP2, MIR187, PPM1B, SERPIND1, MON1A, BCL2L2, MIR488, PPP3CB, UMODL1, TMUB1, HILPDA, THSD4, WDR3, ZFHX4, TNS1, CCDC102B, EOMES, PAK4, SSH1, COCH,
PPP2R5A, TMEM108, DUSP22, HESX1, MAPK8IP1, EFCAB3, DPEP2, ITSN1, SLC2A6, HDAC6, GPT, ENGASE, PDGFB, VTRNA1-2, RBM27, TAGLN2, DNAJC16, RUSF1, ATN1, NAV2-AS4, MIR346, ZP3, MIR125B2, P2RX1, PSMB2,
AIRE, SLCO4A1, CRYBG2, ZNF408, TCEA3, MIR4750, IGFBP5, UBASH3B, RIPK1, TTC39B, SART1, MIR4726, SMIM18, ORC6, ZC2HC1A, LRP8, CHURC1, SNORD46, COXFA4L2, SLC3A2, PORCN, DLST, LOC100507391, NEMP2, LYPD6,
PKDREJ, WDR24, MIR1471, TGM5, C7orf33, THAP3, EXOC3L4, PTK6, BMAL1, C10orf120, TUB, CKS1B, VILL, FILIP1L, TAGLN3, DOLPP1, TCAIM, NR1H4, PPP1R17, SNAP47, CRHR2, MUC1, OXNAD1, CGGBP1, PDK1,
FUS, DHX32, ITIH4, TLL1, MYT1L, MESD, RPL34, TMC4, ACER2, EIF3E, SCARF2, NID2, MOGAT2, ACP2, HRK, PKP4, DMBT1, SCN1B, NRN1L, ZMIZ2, RASGEF1A, RNF208, POLR3G, LOC100288842, LRRC37A,
PARK7, COX7A2, LOC115110, MGLL, SMAD3, PRDM11, VAC14, CMIP, POLR1A, WNT2B, CSE1L, USP35, TCF4, GNB3, BARX1, VCL, NACC1, PSD, ODF2L, HYI, NRG1, MIR3659, ACADVL, CCDC28A, PRKCI,
TSPAN4, BTNL9, GRK6, MIR4493, LOC100128239, LOC100507557, TPM4, S100A13, DNAH3, ANKRD33, LRRC37A2, HPS4, DIS3, EPS15L1, ZCWPW2, HSPA12A, BTF3, FOXA1, CSNK1G2, FABP6, CACNB1, LCE1C, GIGYF2, SAFB2, ZNF275,
POGK, MRPL23-AS1, TLDC2, PRG2, HMX1, GLB1L, STK40, ZNF407, ADD2, TOB1-AS1, PKDCC, CCDC141, SLC25A10, PLCH1, SLC35F2, ADAM8, POM121, MTHFR, ADRB3, MIR4311, SLC35F6, SLC23A2, MYH9, TPI1P3, BRSK2,
ZNF574, SNORD84, CACNA1S, EPHB3, WDR90, GJB5, GHSR, GPATCH1, CYP4V2, PRPH2, IARS2, IMP3, UBE2U, DGCR6, RAPGEFL1, CYFIP2, GLIPR2, HMGA1, AGT, CBFA2T3, HIPK1, SLC24A1, PDZRN4, ASIC1, MIR1228,
CPNE1, INPP5J, AP1S3, ASCC2, PRKCZ, MIR1275, ATP5F1EP2, FNTB, NISCH, ZBTB8A, ISYNA1, TBC1D19, GET1, TNS2, CALM1, MAFK, ELMOD1, PIM2, LOC100652770, TRIM15, GPR146, TASL, FOXQ1, LOC285768, FADS3,
PPP1R15A, PPP2R5B, MIR124-3, EPN1, ARAP1, TTC17, DGKD, CAV3, CDK16, MIR4505, MIR3202-2, LRRC49, HOXB-AS1, LINC00629, DLGAP4, MOCOS, BTG4, TM4SF20, HEATR5A, ARHGEF7, ABCG4, GZMH, NOTCH2, TAS1R1, NRADDP,
PAOX, EMD, GALNT16, PINLYP, HJURP, MIR4534, ARMC10, PLXNC1, SYS1, PTGS1, SVIL, TPM3, ABCD1, EDA, LOC285847, LOC728743, GSS, FGGY, DUSP7, TEX9, ZNF277, UBE2D4, OTC, PTF1A, CDC40,
OSBPL3, NOP53, AKAP12, ZKSCAN5, SDCBP2-AS1, CSF2RB, CCDC87, LINC00114, CARD9, FAHD2A, CACHD1, VKORC1, SEMA6D, TAS2R40, PLXNA4, PTK2B, TLK1, TRAC, RBFOX3, SENP3, KNL1, DIRAS2, TEX264, HELT, HOXB-AS3,
LDHAL6B, CPSF1, GTF2E1, DAPK1, RSPH10B, EFNA1, PRSS38, STK32A, TTC28-AS1, FARP2, CNGA3, ASB16, FHIP1A, TARS1, TXN2, DNAJC17, MAGEE2, NECAP2, BCL2L11, LINC02914, GAD1, FER1L5, FFAR4, FAM110A, PPP1R35,
CCNK, STRN4, PHACTR4, PFDN4, FAM216B, PAM, CFL1, NR4A2, RASGRP3, BCL6B, SPINT2, PHOSPHO2-KLHL23, NUCB1, GTF2A1, PSMC3, SMARCB1, HSPB9, HAAO, ZG16B, DTX1, FANCI, APOBEC3D, PCNX3, PXN, DOC2B,
TSSK6, SLC7A11-AS1, RMI2, NCR2, CABP2, ENPP2, GUCY2C, MAX, SMPD1, SLC29A4, PLCB3, CNPY3, MYBPHL, ANO4, PIEZO1, IMMP2L, KIT, PXDNL, ZSCAN25, IRF1, MPRIP, NSG1, POLL, SH3BP5L, RSPRY1,
FCER1G, AUH, MIR548F2, PHKB, NAP1L4, BOP1, PRDM15, ZBTB35, SERGEF, ZNF292, LINC00899, CELA1, MAP2, DNASE1L3, TBX1, NOC2L, RIIAD1, PES1, GPR50, POLR3H, BABAM2, ADGRB2, PPIL2, SDC2, BIK,
NMT1, HECTD2, MIR7-3HG, PKD1, PLXNA1, CDK15, GAPVD1, SLC17A2, CCNF, JPH4, THAP6, GPRASP2, ST3GAL3, GNAZ, TTI2, LOC541472, NECTIN3, PYY, SMG6, ILF3, AKR1D1, SPATC1L, SHFL, BHLHE40, PABPC1L,
RASGRP2, LOC100506124, LRRC8C, ARFIP2, STIMATE-MUSTN1, RNF167, TAOK2, CUX2, TERB2, TAC4, ADAM33, LCOR, KLHL23, F11, DHX58, DDX12P, FER1L4, PPP1R14C, UXS1, GRIK4, APRT, KCNQ1DN, MIR495, RGS14, PLEKHG4,
KNOP1, CEBPB, OVGP1, MITF, RASSF6, GLRX5, PM20D1, DUSP10, SMG5, SYT7, LEKR1, TTLL9, TJP3, NOS2, CEP95, AADAT, NAALADL2, ECM1, MIR4301, ATXN8OS, ACACA, ZNF875, RGS20, AHR, SYS1-DBNDD2,
FAM149A, SLEAR, FGF13-AS1, LCN2, PAQR8, FNBP4, DIP2A-IT1, CKLF-CMTM1, C2CD4B, PGPEP1L, PTDSS2, FOSB, TP53I13, AHSP, DTX2, LILRB5, MIR1182, BCL11B, DUSP14, SP2, GATA4, COL16A1, TRAPPC1, CLDN11, NF1,
SPN, RNLS, LRRK1, SOX2-OT, TCAF2, DNAJC13, ORMDL2, NR1H2, EML4, MEGF8, XAB2, NPPC, DNAJC27-AS1, ITGA2B, FADS1, GUCY2EP, NUDT18, RNU6-28P, SLC7A6, HEY1, PSMB5, CLDN24, MIR1237, RAB3GAP2, SLC23A3,
PYGO2, LOC285000, PRKAR2A, PPARG, GLI3, COL6A3, DSE, ITGB4, GPR161, EMX1, SCAF4, TCP11L2, ZNF697, GSTM3, THAP9, THTPA, RECQL4, MGC20647, PEA15, TMEM70, USP13, CNTF, MAN2A2, MIR543, MBNL2,
CCN6, NMS, HSF4, RUBCN, NHLH2, CSAD, TEX38, PDE4B, LOC400927, PRNT, TMEM151B, FHDC1, GJB4, NALF1, HERC1, TACC2, EXTL1, APPL1, RNASEL, KCNIP2, SLC1A2, CDH20, FABP7, SNORD58C, LARGE-AS1,
SYNGR2, ARRDC4, ADGRE1, ZNF629, ABCB10, S1PR1, MIR30E, HRCT1, APOA1, HJV, KIF9, SLC50A1, UPF1, DLGAP2, SLC38A3, ADCY2, MIR4778, ACAD10, LEF1, PAIP2, CLN6, SLC34A2, ST7-AS2, MIR150, ADTRP,
LTBP2, NGF, MIR3935, RBPMS, CLEC19A, BCAP29, ACAD9, OPRPN, NUS1, RGS19, LTBP4, RAP1A, USP48, MUC2, EMBP1, RPL19, TRIO, DPPA5, IFT74, MACROH2A1, PPM1J, GNAI2, SLC12A8, SLC13A5, HTR4,
LDB3, SEPTIN12, MIR96, PRMT7, PLCD1, DSG4, PTRH1, RNASE1, SMIM3, TSPYL2, KRT86, TEX28, GPR162, ADM, RIBC1, ZPBP2, TJP2, ATP13A2, MAFB, MIR22HG, RNF216-IT1, APBA1, CARMN, TMEM126B, ACSF2,
GPR108, RPH3A, SLC4A4, DEGS2, IGLON5, SH2D6, MIR670, CCDC40, ITPRIP, ARHGEF10L, MARCHF10, CD40, SLC12A4, SH3GL2, BRD3OS, IKBKG, LINC00696, HEY2, MAGEB3, NBEAL1, CEP192, NFX1, PPIL1, MIR4647, CSNK2B,
CHEK1, ZFTRAF1, MIR4641, DDX49, CIMAP1D, SERTM1, TWIST2, IPO13, SGSH, MASP2, RNF121, MAGEL2, SUPT6H, CBLIF, AK4, ADGRF1, IFNL4, ATRNL1, C8orf82, MIR3936HG, ATG10, BCL9, CFB, CYP2U1, CLECL1,
KIRREL1, CEP57, DYNLL1, MGAT4B, CNRIP1, KIF26B, MAST3, FHIP1B, DUOXA2, MIR3677, RAET1G, TBC1D9B, PRKCH, LOC100294362, FXR2, SLC22A23, HELZ, SIRPA, THRB, ZNF133, PPP2R1A, IL10, ARHGAP23, NT5DC4, MADD,
FERMT3, FMN2, PRRT1, MAPK14, NADK, BACH2, KDELR3, INTS1, ZFYVE1, EFNA5, KCNA10, DDX11, DSC2, PITPNM2, HTR2C, GLRA1, LRRC32, CCT4, PIEZO2, TBX3, CAVIN1, SMC2, MPHOSPH9, JAKMIP2, LINC00642,
LRRCC1, ACR, IFTAP, GABPA, CSF3, DACT3-AS1, SNORA67, JPX, AASDHPPT, ZMYM2, CAST, GNAQ, AGRN, CUL7, SPEF1, GRM2, ABCC5, SORL1, EGFR, FNDC7, DLG3, CTNNA2, G0S2, CEP15, FNBP1,
PSMB3, C6orf118, NHSL2, ITM2C, LOC100288123, STX3, CLSTN3, MAP7D1, IFT43, MIR133A2, GALNT13, ABR, CNP, LINC00381, PCSK7, BOLA2, SLC6A7, MIR450B, MIR4632, SNORD114-7, CXorf58, ATP1B2, RPS15, CABP4, SLC22A16,
DEPDC5, TMEM106C, EFCAB5, RGS3, RAI1, BCL2, CISD3, TMEM205, SLC9A6, CACNA2D2, DEFB135, KIAA0232, RTEL1-TNFRSF6B, PLEKHH1, CCL27, CALM3, SERTM2, NFASC, SCARNA21, FCRL3, CCL7, XDH, IER3, CD1E, MELK,
CNOT4, FGF11, LSM14B, TRIM32, ZDHHC21, CPB2-AS1, BRD8, RSAD1, RASSF5, PLB1, IFNLR1, CDK5RAP3, RXFP1, PDE1C, PTPN9, SLC6A12, APCDD1L, LRRN3, USP14, WNT10A, HHAT, PIP4K2C, HP1BP3, PML, A2ML1,
THBS1, BNIP3L, MBOAT7, TANGO2, CYP26B1, ZCWPW1, NAMA, GALE, DRD2, ARHGEF28, IRX1, C6orf89, ZNF197, ZEB2, RPL41, RAPH1, ZNF76, ST3GAL4, PIH1D1, CTNNA1, FAM163B, OBP2A, MIRLET7F1, MCRS1, NUMA1,
MIR4489, AQR, LIF, CREB1, ZNF609, DHRS4, PLAU, MXD4, MIR4464, KRTAP10-3, DUSP9, ZNF532, SLF1, IP6K1, METRNL, RASL12, SHISA4, IKZF3, RHBDF1, HNMT, ARHGAP30, SFTA3, SNORD91A, SELENBP1, FGF17,
THOC7, N4BP2, MTA3, TMEM106A, OPRL1, TMEFF1, GAREM2, MTMR3, ABI3BP, DLL4, PLXDC2, PARD3, ELOVL2, CHCHD1, SAXO5, HNRNPL, ARCN1, TAPBPL, PTPRZ1, CA8, SMURF2, MGC39545, RTKN, POLH, RMDN3,
H3C14, LINC00636, LINC02907, FBLL1, ACAA1, FAM110C, USF1, C11orf65, FLJ12825, WNK4, SMARCD2, ARHGAP1, KRT7, AJM1, KCNH3, RARS1, MIR138-2, OPLAH, CAMSAP3, HOOK1, VLDLR, FGFR4, CDR1, SELENON, FAM117B,
CAD, MAP6, OSGEPL1, STARD3, LGALS1, ASB18, SLC30A7, RBMS1, EHMT1, CLYBL, TAS1R2, CHD7, IRAK3, FMN1, DGAT2, EYA2, HAUS5, NAALADL1, MINAR1, TMEM94, METRN, ORM2, PIANP, NME6, SOX2,
TEX26, SLC10A4, PCBP1-AS1, ARFGAP2, ZBTB20-AS1, TSPOAP1-AS1, HMBOX1, CD96, PNOC, RHBDL1, TRAPPC6A, KIF12, CDH13, PGF, RBM20, RNF182, PDGFRA, H6PD, ANXA10, CNOT2, MED25, SMTN, PTPN6, USP25, NOP58,
RBM14-RBM4, ZNF10, CRACD, FLI1, HIC1, ADAD2, CLEC4A, FBXO44, SLC25A36, LINC00507, QPCT, LFNG, DLG1, FOXF1, LHX2, HABP2, PYCR3, MIR4475, CAMTA1, OSR1, PAQR4, CNN1, SMARCD3, POM121C, CORO1A,
APCDD1L-DT, SMG7, YRDC, SYCE2, SLC44A2, MAN1A2, SLC26A4, NDUFS5, CHAT, ZMAT2, NORAD, ITGB3, CEP41, C3orf62, DPCD, OFD1, PITPNA, TRIM38, NOP16, CCNB2, CNGA4, CHRDL2, POM121L12, PLBD2, APOC1,
TAF6L, SLC35G6, CELF3, PDE4D, ATP5F1A, TNFRSF19, LRRC3B, SULT2B1, CACNA1H, CCDC97, RAPGEF3, CAB39L, HIRA, PAK3, MIR4688, GREB1L, GPR139, TCF20, ZBTB39, SZT2, ADAM11, MIR499A, SRA1, UNC45A, MIR4686,
CHCHD4, TRAPPC14, PTPN1, DMWD, KRTAP5-AS1, MIR5700, AKAP13, LINC00332, TTC31, MIR3183, MESP2, C10orf71, C1orf226, SPSB4, AMFR, SCARNA1, NTSR1, GGT5, RRP36, DVL3, LOC100505622, EDARADD, EGFLAM, NXF3, PPP1R14D,
HOXC5, CDH18, SDC1, RET, MAPK8IP2, CTDNEP1, APLF, NEK6, LITAF, SLC5A3, ADCK5, MIR4758, BNIP3, FLNB, MIR146B, ACOT12, S100P, LAMB2P1, PREX2, PRAF2, MIR4681, GCNA, HDAC8, SLC24A2, EEF1DP3,
TRPM2, IGFBP6, CDIPT, NAA30, POLN, TSPO2, MAPDA, KY, SCRT2, UQCR10, CCDC150, MARK3, VWA7, AQP5, PTPN18, GDAP1L1, SEC31B, CRELD2, HSD11B1, MCC, NR5A1, ARRDC1, VMA21, PKNOX2, C2CD3,
NR4A1, ALDH1L1, ADAM15, SMIM29, GNAT3, CLEC7A, B3GNT1, WDFY4, SERPINB12, SRP68, VAV2, MALAT1, PER1, ERG, PSENEN, ZSWIM8, PPP1CB, SETDB2, ABRACL, LIMS1, PRELID1, MIR4254, OR5M11, TSPAN14, DVL1,
COMT, CPA2, NKAIN3, ABCG1, ANXA2, TOX3, SCP2, MIB1, ZNF395, CACNA1F, GNRH2, TECR, WDR25, LINC01551, HYCC1, TEX26-AS1, NUAK2, RAB40C, ZFPM1, PVRIG, FBP2, HSD17B12, MAP3K20, SCAMP2, NRDC,
ATF6, DACT1, SH3TC2, FCHSD2, ZNF793, CREB5, AKIRIN1, NRXN1, CYP4X1, AGO4, USP31, RGS5, LRRC17, DYRK3, LGALS7, RARG, SBNO2, MYO3B, ST13P4, TTC21B, MTR, ELMO3, SPTBN2, SEMA3E, EIF5B,
DTX3L, CTIF, NOAZFP, GRHL3, BRAT1, GDPD2, ITGAX, SLIT2, GRPEL2, SNORD2, CASTOR1, HUS1B, INPPL1, ARF3, C22orf39, KCNK4, GUCY1B1, DNAH8, ZC3H12D, PCDHB6, PRPF38A, RAD9A, NEIL3, GAS2, HIP1R,
DOK2, UBE2J1, SPAM1, FNIP2, DIAPH3, SNORD59A, C5orf46, CTCFL, MAP3K21, MRC2, MIR4633, CLBA1, TLCD4-RWDD3, LRP1, SHOC2, GABRQ, EPHB4, GTPBP1, ABT1, EZH1, RARB, UNC5B, CD99L2, RAB3B, SOX3,
GPR157, MIR4725, PICK1, UPK3B, CLK2, DAB2IP, RRBP1, ALG9, RAB33A, ZNF568, PDIA5, LINC02877, TCEANC, CINP, ASAP3, NPR1, TRPC3, RAET1E, MIR5191, PFKFB3, ARNT2, TAFA1, BCAT2, PKP3, HMGA2,
ABHD17A, RSPH9, MIR5693, PDCD1LG2, PLEKHA1, LETM1, RAB11FIP4, MGAT3, SAMD4A, CYBA, MIR766, LOC100507564, LOC100996669, TRO, SKP2, CHST4, SMARCA2, ANKRD46, CKMT1A, MGP, OPCML, MST1R, LTC4S, COMTD1, PPP2R2A,
ANKS6, PCYOX1, PDE6D, CCNJL, MYCBP2, CIZ1, SLC2A1-DT, NEGR1-IT1, SPRY1, ALKBH6, RPGRIP1L, PRDX6, KIF5C, TTC39A, PCMTD1, IGFN1, AAMDC, GNB2, TSC2, C1QL1, TMEM176A, NAV2-AS5, MAOA, ADORA2A, GALT,
MIR4281, TCF23, LOC340113, LBX2, HARBI1, BPI, DNAAF19, PPRC1, LINC02694, CX3CL1, DBH, CFAP92, TMEM54, MED24, DCTN6, SNORA25, SMIM20, ZBTB38, KDM2A, FAAH, PNCK, DUOX1, NPHP4, LOC728730, PVT1,
KLC3, LINC00307, MTFP1, LDLRAD4, TSTD3P, TIA1, TMC8, SNX27, COPS4, CALU, RAB14, GRAMD1A, UNK, DGKH, CNMD, ZNF652, MPPED1, CPSF3, GEMIN6, SMTNL2, GADD45B, FRMD6, HAPLN1, ECHDC2, IFT27,
SCN2B, STRADA, VWA5B2, NCS1, SYN1, HSD3B7, AMBN, TRPM5, MIS18BP1, DICER1, ADA, PSD4, MBD1, EPB41, S100A3, STK33, TRIM35, PODXL2, SNN, UQCC5, NPSR1-AS1, PRSS21, DCD, SMS, CHCT1,
MS4A8, KRT10, PHYH, PUSL1, MT-TA, TMEM132C, GPR141, APTX, CADM2, TSC22D4, DHODH, AK9, NALF2, ATP2A3, DHX30, SMARCA4, PYDC1, DNAJA1, CUL9, SNX14, NAB1, SCRN2, HROB, VIPR1, MIR5008,
NKAPP1, TCIRG1, YWHAZ, CRIPT, POLR2B, GALNT10, AFAP1L1, SLC22A6, ACRBP, MED15, VTN, CACNG5, C8B, NOX5, SSBP4, VIPR2, PNPLA3, PIGH, STAG2, NOP9, APRG1, CEACAM16, DIS3L, FAP, MPL,
CCR7, SWSAP1, WDR6, MAP4, PHOSPHO2, AKAP1, EML2, ZFHX2, SLC9A5, ABTB1, CLASP1, MYBPC2, TEX56P, CA9, CTNS, POLR3C, LINC01547, HPX, MIR210HG, SARDH, RPS6KA2-IT1, DTNA, GLG1, FOXD3, MARCHF3,
CPT1C, WDR44, TMPRSS5, VSIR, ARMH1, GPRC5C, MIR3158-1, ADAMTS17, MEGF9, DSP, UGCG, SMIM17, SLC27A4, C8A, FANCG, IZUMO1, LOC100287944, MLLT6, MIR4540, CLIC4, FCRLA, LINC00052, LINC00251, ADGRG6, WWC3,
ZNF446, DIPK2B, MIR504, EXD3, RHOT2, NFATC3, TRIM17, MRRF, H1-9P, AMOT, PPARGC1B, TCP11L1, C1orf105, THSD7B, ACACB, FZD6, EPS8L3, HSD17B14, LIMK2, MATN2, WTAP, SLC25A25, CAPN1, CARMIL1, IL12B,
AQP3, AIF1L, ANKRD55, PCGF3, LRP4, ASCL2, CHRNA4, POU2F3, SPARCL1, RBM14, GPRASP3, PPP6C, LOC100130950, COQ8B, LINC00502, SLAMF1, ZMYND10, AZGP1P1, AHNAK, PHGDH, GTF2IP1, SYMPK, PMAIP1, ZNF644, ELMO2,
TMEM45A, RHBG, GRIPAP1, TCF7L2, LOC100996455, SLC12A9, FXYD6, CHID1, RPLP0P2, SPIRE1, MAPK10, KCNS3, SLC7A3, BICDL1, MGA, SLC7A11, SYNJ2-IT1, PSPN, AMBP, BRD4, RFX6, IGSF3, MIR1205, SUSD1, CZIB,
THAP11, SLC22A17, C12orf57, RAB27B, ACHE, TRAIP, PHACTR3, BHLHA9, USP54, S100PBP, AKAP8L, HSPE1-MOB4, SLC22A24, MIR205HG, SIPA1L3, SNCAIP, HMX3, TANC1, PTPRB, OGDHL, USP5, FOXI1, KIFC3, EPHA1-AS1, QRICH2,
CBX3, FOXD4L1, TNK2, TGFBI, RNF31, MAP3K8, PPFIA4, ARHGEF2, FCRLB, LINC00477, WNT5A, CXCL14, LINC00922, IFIH1, MIR3185, INF2, NOX1, PLS3, AGXT, CBX1, PARD6A, GDPD1, OSBPL6, PRRX1, IL16,
TMEM145, PLEKHG3, TMEM144, KIF7, TEKT1, ARHGAP42, SYNDIG1, CDCA7L, ZBTB20, HS1BP3, HSPE1, RPL35A, MIR4669, HYAL3, RHCG, CBX4, NUDT5, MYOF, CDKN1B, NPR2, MIRLET7BHG, TCFL5, LSM10, TXLNA, LCNL1,
G6PC3, PRRG3, MNMIP1, FDFT1, SRMS, LAMA4, EBNA1BP2, SMIM35, NDST1, ZG16, PGAM1, ELF3, STARD13, FUZ, CFAP298, LINC01600, ACAD8, MAP3K19, MIR135A2, TBC1D23, NR2E1, C14orf93, EML3, MED12L, MFAP3,
SORBS1, RGR, GPI, STXBP3, UBE2O, APLP2, NCBP2AS2, TP73, PHF24, NRG2, R3HDM1, SLC43A3, TNRC6A, RTL6, CNTNAP4, SYCE1L, MRPS15, MORN4, LIPE-AS1, SLC25A35, CCDC126, TNFAIP2, CIP2A, GJB6, MIR1-1,
MIR936, DZIP1L, NLGN3, CYP46A1, SNRNP25, GALR3, PFDN1, CCNG2, RYBP, CHST8, PLAAT4, RORC, GRHL2, LMX1A, TRIM36, ZFYVE28, PSMD1, ST8SIA2, ZDHHC1, SUSD4, DHRS9, ARFGEF3, PARVA, TMEM132E, CATSPER1,
RAG1, PRPSAP2, CNTRL, CDYL2, WDFY3-AS2, ITPRID2, TK1, CRIP2, CAPN3, PLA2G2A, TLNRD1, ATP13A3, CUL1, CAPN13, ZNHIT3, SEMA4C, TSPAN33, IPO7, USF2, SH3BP2, FSD1L, NNMT, MAP3K6, ZFP36L1, PACRG-AS1,
FKBP15, CENPF, LINC02913, CALHM4, PODN, CXCR4, MTCH1, GLI1, TMEM132B, ARHGEF40, SLC30A4, ATP1A3, SPINK7, NDUFS4, FRAS1, MIR4793, RDH10, ZNF473, INSC, MELTF, GNG13, CBX8, GAPT, FOXB1, ZNHIT1,
SLC37A2, OTX2-AS1, PHF2, RHOV, TEX41, FCF1, ZNF207, LYN, NPAS3, MUSTN1, TYRO3, MIR4733, RAB11FIP3, VPS54, GUK1, HS3ST6, CALHM2, CALCOCO1, P3H3, LINC00301, COL17A1, RAD54L2, MIR4450, C22orf23, GPHN,
RALY, TTC23L, SH3BP4, PROC, VPS16, TEKT2, HIC2, TKFC, CD38, SIGLEC9, CTF1, ARIH1, MYPN, OVOL1, MIR5100, ADGRF3, MIR185, GABRR3, OACYLP, H2AX, SCARNA16, LTBP1, C1S, L3MBTL1, APOLD1,
THRAP3, TMEM135, CCDC15, DMRTC2, SIDT1, TINAGL1, MOB1A, LSP1, PDLIM2, OBSCN, TMEM277P, DUOXA1, ARHGEF26, ZC3H11A, ALLC, MARS1, IGFBP4, AMPD2, POLE, TRPC7, UNC80, WBP2, MIR548AX, PSAT1, SRRM1,
HOXD12, ABCA17P, NRF1, CSNK2A3, POLR1D, RPAP2, LINC01621, MIR4513, TMEM229B, TSNARE1, RMDN1, CBARP, TG, SNRNP70, PARP1, KANSL3, HACL1, KCNC3, FBXW4, ETV6, PTPRE, ARHGAP18, HCRTR1, TPGS2, CHPF2,
BAD, NAPSA, PTPN21, TSPEAR-AS2, USP49, RBM8A, PFAS, TLR8, FAM149B1, DLK1, CSH2, OLFM1, RRP1B, DCAF8, INHBB, ABCC3, P2RY6, WSCD1, NFIB, CHRND, CKLF, MLYCD, SYT1, ARL6IP6, LINC03103,
RAD9B, HARS1, FNDC3B, FAT3, LINC00929, ZNF770, PTCH1, CITED2, IFI16, MIR3150B, ZFYVE16, SETD5, NMNAT2, KCNQ1, DRC7, MIR548H3, EGR1, XPOT, SNORD81, LGALS7B, SH3PXD2A, RAB34, DPT, GRB14, MYBL1,
NDFIP1, LOXL1, BEND6, NHSL3, PLCG2, PRKCD, NR2F2, TOMM40, SEMA3B, CYP4F12, LMO4, CCDC124, RAB5A, MMP14, LOC401320, LOC100500773, FRMPD4, WTIP, C1QTNF2, ACSS3, DISP3, PRXL2A, MPZL1, ITSN2, THRA,
MIR500B, SLC35D1, KCTD6, PAGR1, JMJD7, AKAP5, ARR3, ZNF501, FAM171B, FAM3B, CUEDC1, LINC00158, PRKAR2B, CACNB2, CLUL1, WBP1L, SLC7A2, LAG3, KRT14, HCAR1, LRRC63, EPS8L2, LRIG2, HTR3E, ZNF382,
MIR4535, CLEC16A, CISH, KALRN, QRSL1, CRYGB, DUSP5, CEBPD, UBA1, LOC100130899, QTRT2, DNAL4, COL1A2, TAGLN, TMEM204, TRAF3IP3, SOX17, CITED1, VPS52, SNRPN, SIRT6, ADCY7, ENTPD2, MACIR, NDEL1,
LRP1B, NR4A3, LOC100506388, ATP4B, BRICD5, MT1X, ZBTB8B, SLC25A1, CDH1, C1orf94, APBA3, TLR9, CXorf49B, IL38, S100A16, PDE8B, RCOR2, RNF220, IGSF9, CABP1, CTSE, NCSTN, AMPD3, HOXD4, LRCH4,
NSG2, PGRMC1, SREK1IP1, NRG3, GUCD1, PCBP2, REG3A, MAD2L2, PRDM8, SLC25A3, DNM1, RHNO1, GYS1, GRAMD2B, FKBP14, CTPS1, PIAS3, ELAVL4, HMGB2, CYP2D6, ASIC3
